PMC3229113-gmb-34-1-587-suppl1.pdf-4-CDC2L5 CDK13
Homo sapiens, Enrichr library Rummagene kinases

Study: PMC3229113
Set type: gene sets mined from supplementary tables of open-access papers
Resource: https://rummagene.com/

Genes (48):
GSK3B CDK16 HIPK1 CDKL5 MAPK13 DYRK2 SRPK2 MAK CDK20 CLK3 SRPK3 CDK11A CDK14 MAPK4 MAPK11 CDKL2 GSK3A CDK18 CDK11B CDKL4 MAPK6 CILK1 DYRK1B NLK MAPK8
MAPK10 MAPK1 MAPK3 HIPK2 MAPK14 DYRK1A CDK15 HIPK3 CDK17 MAPK15 PRP4K CDKL3 CLK1 CDK12 SRPK1 MAPK9 MAPK12 CDKL1 CLK2 MAPK7 CLK4 DYRK3 HIPK4
